microRNA set: ACUGAAA
Species: Mus musculus
Database: miEAA, miRBase Seed family mature

microRNAs (1):
mmu-miR-6481
